pyrophosphatase activity
Candida albicans SC5314, Gene Ontology annotations

Catalysis of the hydrolysis of a pyrophosphate bond (diphosphate bond) between two phosphate groups.

Identifier: GO:0016462
Parent terms: is a hydrolase activity, acting on acid anhydrides, in phosphorus-containing anhydrides
Child terms with annotated genes: endopolyphosphatase activity (3); exopolyphosphatase activity (3); inorganic diphosphate phosphatase activity (4); dinucleotide phosphatase activity (2); phosphoribosyl-ATP diphosphatase activity (1); diphosphoinositol-polyphosphate diphosphatase activity (4); bis(5'-nucleosyl)-tetraphosphatase activity (3); coenzyme A diphosphatase activity (1); nucleoside diphosphate phosphatase activity (3); ribonucleoside triphosphate phosphatase activity (195); DNA 5'-adenosine monophosphate hydrolase activity (2); mRNA 5'-diphosphatase activity (2); bis(5'-adenosyl)-hexaphosphatase activity (1); bis(5'-adenosyl)-pentaphosphatase activity (1); nucleoside triphosphate diphosphatase activity (4); ADP-ribose diphosphatase activity (1); bis(5'-adenosyl)-triphosphatase activity (1); isoprenoid diphosphate phosphatase activity (1); DNA-3'-diphospho-5'-guanosine diphosphatase activity (2); 5'-(N(7)-methyl 5'-triphosphoguanosine)-[mRNA] diphosphatase activity (1); 5'-(N(7)-methylguanosine 5'-triphospho)-[mRNA] hydrolase activity (1)
Aspect: molecular function
Evidence codes: IBA biological aspect of ancestor; IEA electronic annotation; NAS non-traceable author statement

Genes annotated directly (4):
- CAALFM_C104150CA (uncharacterized protein): enables, IBA
- CAALFM_C502220CA (polyphosphatase): enables, IEA
- CWH8 (Cwh8p): enables, NAS PMID:12384344
- PPX1: enables, IEA

Further genes annotated to more specific terms (220):
ADP1, AFG1, APA2, ARF1, ARF3, ARL3, ATM1, BMS1, BRN1, CAALFM_C102100WA, CAALFM_C102380CA, CAALFM_C102760WA, CAALFM_C103260WA, CAALFM_C103360WA, CAALFM_C106800WA, CAALFM_C107050CA, CAALFM_C107470CA, CAALFM_C107480CA, CAALFM_C109440WA, CAALFM_C109810WA, CAALFM_C113060CA, CAALFM_C113270WA, CAALFM_C200820WA, CAALFM_C202490CA, CAALFM_C206080CA,
CAALFM_C208740WA, CAALFM_C209250WA, CAALFM_C305360CA, CAALFM_C402780WA, CAALFM_C405980CA, CAALFM_C406230CA, CAALFM_C406430CA, CAALFM_C406790WA, CAALFM_C406910WA, CAALFM_C502020CA, CAALFM_C504640CA, CAALFM_C504900CA, CAALFM_C602230WA, CAALFM_C602410WA, CAALFM_C603820CA, CAALFM_C604450WA, CAALFM_C700680WA, CAALFM_C701190WA, CAALFM_C702460CA, CAALFM_C703500WA, CAALFM_C704260WA, CAALFM_CR01630CA, CAALFM_CR03180WA, CAALFM_CR03440WA, CAALFM_CR03590CA,
CAALFM_CR03640CA, CAALFM_CR05160CA, CAALFM_CR05970CA, CAALFM_CR06520CA, CAALFM_CR06680CA, CAALFM_CR08200CA, CAALFM_CR08590WA, CAF16, CAG1, CCC2, CCT2, CCT3, CCT5, CCT6, CCT7, CCT8, CDC10, CDC11, CDC12, CDC3, CDC42, CDC47, CDC48, CDC54, CDR1,
CDR11, CDR2, CDR4, CEF3, CET1, CRL1, CRP1, CTF18, DCP2, DLH1, DNF1, DNF2, DNF3, DNM1, DRG1, DRS2, DUT1, DYN1, EFT2, ELF1, ENA2, ENA21, FHL1, FZO1, GCD11,
GCN20, GDA1, GEM1, GPA2, GSP1, GTR1, HAM1, HIS4, HNT2, HRT2, HSP104, HSP70, HSP78, HSP90, HST6, INO80, IPP1, KAR2, KAR3, KIP2, KIP3, KIP4, LHS1, MCM6, MDL2,
MDN1, MDR1, MEF2, MGM1, MLH1, MLH3, MLT1, MODF, MSI3, MTG1, MTG2, NAG6, NEO1, NOG1, PCD1, PEX1, PEX6, PHM5, PIF1, PIM1, PMA1, PMC1, PMR1, PMS1, PR26,
PXA1, PXA2, RAC1, RAD51, RAS1, RAS2, RFC1, RFC2, RFC4, RFC5, RHB1, RHO1, RHO2, RHO3, RIA1, RIX7, RLI1, ROA1, RPT1, RPT4, RPT5, RPT6, RSR1, RVB1, RVB2,
SAR1, SEC18, SEC4, SEP7, SIW14, SMC1, SMC6, SNQ2, SNU114, SPF1, SPR28, SPR3, SRP101, SRP54, SSA2, SSB1, SSC1, SSQ1, SSZ1, SUP35, SWR1, TCP1, TEF1, TEF2, TEM1,
TFP1, TSR1, VIP1, VPS1, VPS21, VPS4, YBN5, YCF1, YCG1, YCS4, YME1, YOR1, YPT1, YPT31, YPT52, YPT53, YPT7, YPT72, YSA1, YTA6
